Organism: Rattus norvegicus
Source: Gene Ontology annotations
Aspect: biological process
Evidence codes: IBA biological aspect of ancestor; IDA direct assay; IEA electronic annotation; IMP mutant phenotype; ISO sequence orthology; ISS sequence or structural similarity

Genes annotated directly (4):
- Slc23a3 (solute carrier family 23, member 3): involved in, IEA; ISO
- Slc29a1 (solute carrier family 29 member 1): involved in, IEA; ISO
- Slc29a2 (solute carrier family 29 member 2): involved in, IDA PMID:18048066; IMP PMID:18048066; ISS; IBA; 1 more
- Slc43a3 (solute carrier family 43, member 3): involved in, ISO

GO term: hypoxanthine transport
The directed movement of hypoxanthine, 6-hydroxypurine, into, out of or within a cell, or between cells, by means of some agent such as a transporter or pore.
Identifier: GO:0035344
Synonyms: 6-hydroxypurine transport; hypoxanthine transmembrane transport
Parent terms: is a purine nucleobase transport
